Lymphoproliferative Disorders
Homo sapiens, miEAA, MNDR precursor

microRNAs (139):
- hsa-let-7a-1
- hsa-let-7a-2
- hsa-let-7a-3
- hsa-let-7f-1
- hsa-let-7f-2
- hsa-mir-1-1
- hsa-mir-1-2
- hsa-mir-101-1
- hsa-mir-101-2
- hsa-mir-103a-1
- hsa-mir-103a-2
- hsa-mir-103b-1
- hsa-mir-103b-2
- hsa-mir-105-1
- hsa-mir-105-2
- hsa-mir-1184-1
- hsa-mir-1233-1
- hsa-mir-1233-2
- hsa-mir-124-1
- hsa-mir-124-2
- hsa-mir-124-3
- hsa-mir-125b-1
- hsa-mir-125b-2
- hsa-mir-128-1
- hsa-mir-128-2
- hsa-mir-1285-1
- hsa-mir-1285-2
- hsa-mir-129-1
- hsa-mir-129-2
- hsa-mir-1302-1
- hsa-mir-1302-2
- hsa-mir-1302-3
- hsa-mir-1302-4
- hsa-mir-1302-5
- hsa-mir-1302-6
- hsa-mir-1302-7
- hsa-mir-1302-8
- hsa-mir-133a-1
- hsa-mir-133a-2
- hsa-mir-135a-1
- hsa-mir-135a-2
- hsa-mir-138-1
- hsa-mir-138-2
- hsa-mir-151a
- hsa-mir-153-1
- hsa-mir-153-2
- hsa-mir-181a-1
- hsa-mir-181a-2
- hsa-mir-181b-1
- hsa-mir-181b-2
- hsa-mir-194-1
- hsa-mir-194-2
- hsa-mir-196a-1
- hsa-mir-196a-2
- hsa-mir-1972-1
- hsa-mir-199a-1
- hsa-mir-199a-2
- hsa-mir-19b-1
- hsa-mir-19b-2
- hsa-mir-203a
- hsa-mir-218-1
- hsa-mir-218-2
- hsa-mir-24-1
- hsa-mir-24-2
- hsa-mir-26a-1
- hsa-mir-26a-2
- hsa-mir-29b-1
- hsa-mir-29b-2
- hsa-mir-30c-1
- hsa-mir-30c-2
- hsa-mir-3130-1
- hsa-mir-3130-2
- hsa-mir-3179-1
- hsa-mir-3179-2
- hsa-mir-3179-3
- hsa-mir-320b-1
- hsa-mir-320b-2
- hsa-mir-320c-1
- hsa-mir-320c-2
- hsa-mir-320d-1
- hsa-mir-320d-2
- hsa-mir-329-1
- hsa-mir-329-2
- hsa-mir-371a
- hsa-mir-376a-1
- hsa-mir-376a-2
- hsa-mir-378d-1
- hsa-mir-378d-2
- hsa-mir-450a-1
- hsa-mir-450a-2
- hsa-mir-451a
- hsa-mir-486-1
- hsa-mir-509-1
- hsa-mir-509-2
- hsa-mir-509-3
- hsa-mir-512-1
- hsa-mir-512-2
- hsa-mir-513a-1
- hsa-mir-513a-2
- hsa-mir-514a-1
- hsa-mir-514a-2
- hsa-mir-514a-3
- hsa-mir-515-1
- hsa-mir-515-2
- hsa-mir-516a-1
- hsa-mir-516a-2
- hsa-mir-516b-1
- hsa-mir-516b-2
- hsa-mir-518a-1
- hsa-mir-518a-2
- hsa-mir-519a-1
- hsa-mir-519a-2
- hsa-mir-521-1
- hsa-mir-521-2
- hsa-mir-526a-1
- hsa-mir-526a-2
- hsa-mir-548a-1
- hsa-mir-548a-2
- hsa-mir-548a-3
- hsa-mir-548d-1
- hsa-mir-548d-2
- hsa-mir-550a-1
- hsa-mir-550a-2
- hsa-mir-550a-3
- hsa-mir-550b-1
- hsa-mir-550b-2
- hsa-mir-663a
- hsa-mir-664a
- hsa-mir-7-1
- hsa-mir-7-2
- hsa-mir-7-3
- hsa-mir-9-1
- hsa-mir-9-2
- hsa-mir-9-3
- hsa-mir-92a-1
- hsa-mir-92a-2
- hsa-mir-941-1
- hsa-mir-941-3
- hsa-mir-941-4
